PLXNB3 (Homo sapiens): relations recorded in MSigDB transcription factor motif sets

PLXNB3 has its expression controlled by GATA1; LEF1; LMO2; PAX4; REPIN1; RREB1; TCF12; TFAP4; VDR; ZEB1.